Organism: Rattus norvegicus
Source: Gene Ontology annotations
Aspect: molecular function
Evidence codes: ISO sequence orthology; ISS sequence or structural similarity

Genes annotated directly (2):
- Slc39a9 (solute carrier family 39, member 9): enables, ISS; ISO
- Slc30a5 (solute carrier family 30 member 5): enables, ISO

GO term: zinc efflux transmembrane transporter activity
Enables the transfer of a zinc ion or zinc ions from the inside of the cell to the outside of the cell across a membrane.
Identifier: GO:0022883
Synonyms: zinc efflux permease activity
Parent terms: is a zinc ion transmembrane transporter activity; is a monoatomic cation efflux transmembrane transporter activity
